Gene list: Hematopoietic PBMC BTO:0001008 81213151614 replicate02-4
Species: Homo sapiens
Database: Enrichr library ProteomicsDB 2020
Set type: proteins with high abundance in a cell line or tissue by mass spectrometry
Resource: https://www.proteomicsdb.org/

Genes (46):
- FBXO11 (F-box protein 11)
- LYST (lysosomal trafficking regulator)
- EPC1 (enhancer of polycomb 1)
- TNRC6C (trinucleotide repeat containing adaptor 6C)
- BCOR (BCL6 corepressor)
- PHF12 (PHD finger protein 12)
- GTF2IRD1 (GTF2I repeat domain containing 1)
- NDEL1 (nudE neurodevelopment protein 1 like 1)
- PRUNE2 (prune homolog 2 with BCH domain)
- ADAT1 (adenosine deaminase tRNA specific 1)
- TRERF1 (transcriptional regulating factor 1)
- PLXNA2 (plexin A2)
- TTC21B (tetratricopeptide repeat domain 21B)
- FAAP100 (FA core complex associated protein 100)
- TNIK (TRAF2 and NCK interacting kinase)
- TPCN1 (two pore segment channel 1)
- TBX3 (T-box transcription factor 3)
- KDM6A (lysine demethylase 6A)
- FCER1G (Fc epsilon receptor Ig)
- SIK2 (salt inducible kinase 2)
- STARD13 (StAR related lipid transfer domain containing 13)
- USP40 (ubiquitin specific peptidase 40)
- ZBTB2 (zinc finger and BTB domain containing 2)
- CBFA2T2 (CBFA2/RUNX1 partner transcriptional co-repressor 2)
- LMTK2 (lemur tail kinase 2)
- COG4 (component of oligomeric golgi complex 4)
- RGL2 (ral guanine nucleotide dissociation stimulator like 2)
- LATS1 (large tumor suppressor kinase 1)
- SENP6 (SUMO specific peptidase 6)
- TNRC18 (trinucleotide repeat containing 18)
- MANSC1 (MANSC domain containing 1)
- AHDC1 (AT-hook DNA binding motif containing 1)
- LARP6 (La ribonucleoprotein 6, translational regulator)
- REST (RE1 silencing transcription factor)
- PHF21A (PHD finger protein 21A)
- PPL (periplakin)
- ARHGAP39 (Rho GTPase activating protein 39)
- SREBF2 (sterol regulatory element binding transcription factor 2)
- POLI (DNA polymerase iota)
- BARD1 (BRCA1 associated RING domain 1)
- ITGB8 (integrin subunit beta 8)
- SETDB1 (SET domain bifurcated histone lysine methyltransferase 1)
- EVI5 (ecotropic viral integration site 5)
- CSPP1 (centrosome and spindle pole associated protein 1)
- SNX14 (sorting nexin 14)
- CASZ1 (castor zinc finger 1)
